# PMC6705128 F2

Organism: Homo sapiens
Source: Enrichr library PFOCR Pathways 2023
Set type: genes read from a pathway figure of a published paper
Resource: https://pfocr.wikipathways.org/

Genes (10):
CD28 CD4 CYLD LAT MDM2 OTUD7B USP15 USP18 USP9X ZAP70

Study: PMC6705128
